Organism: Homo sapiens
Source: CellMarker 2.0
Tissue: Prostate
Condition: Prostate Cancer

Marker genes (7):
- ABCG2 (ATP binding cassette subfamily G member 2 (JR blood group)): experiment (PMID 21365123)
- CASP3 (caspase 3): reported as SCA-1; experiment (PMID 19461893)
- CD8A (CD8 subunit alpha): reported as CD8; review (PMID 34168052)
- HNF1A (HNF1 homeobox A): reported as TCF1; review (PMID 34168052)
- KRT19 (keratin 19): reported as CK19; experiment (PMID 19461893)
- KRT5 (keratin 5): reported as CK5; experiment (PMID 21365123)
- PDCD1 (programmed cell death 1): reported as PD-1; review (PMID 34168052)

Cell type: Progenitor cell, Prostate, Prostate Cancer
Papers: Accumulating progenitor cells in the luminal epithelial cell layer are candidate tumor initiating cells in a Pten knockout mouse prostate cancer model. PloS one 2009 (PMID 19461893) | Steroidogenic enzymes and stem cell markers are upregulated during androgen deprivation in prostate cancer. Molecular medicine (Cambridge, Mass.) 2011 (PMID 21365123) | A Subset of Localized Prostate Cancer Displays an Immunogenic Phenotype Associated with Losses of Key Tumor Suppressor Genes. Clinical cancer research : an official journal of the American Association for 2021 (PMID 34168052)
